FAIM
Homo sapiens, miEAA, NPInter mature

microRNAs (13):
hsa-miR-10a-3p, hsa-miR-1294, hsa-miR-1909-3p, hsa-miR-190a-5p, hsa-miR-2114-3p, hsa-miR-25-3p, hsa-miR-363-5p, hsa-miR-367-3p, hsa-miR-4315, hsa-miR-452-3p, hsa-miR-548c-3p, hsa-miR-92a-1-5p, hsa-miR-92b-3p
